Kinase: PAK3 (p21 (RAC1) activated kinase 3)
Species: Homo sapiens
Database: KEA3, BioGRID 2021 library
Content: binding partners from BioGRID

Interacting proteins (11):
- ABCE1 (ATP binding cassette subfamily E member 1)
- ARHGEF7 (Rho guanine nucleotide exchange factor 7)
- CDC42 (cell division cycle 42)
- HNRNPL (heterogeneous nuclear ribonucleoprotein L)
- ITSN1 (intersectin 1)
- MAPK14 (mitogen-activated protein kinase 14)
- PAK3 (p21 (RAC1) activated kinase 3)
- RAC1 (Rac family small GTPase 1)
- RHOJ (ras homolog family member J)
- SNCA (synuclein alpha)
- SNRNP27 (small nuclear ribonucleoprotein U4/U6.U5 subunit 27)
